Organism: Homo sapiens
Source: miEAA, miRPathDB GO Biological process mature

microRNAs (1):
- hsa-miR-222-3p

microRNA set: endoplasmic reticulum stress-induced pre-emptive quality control
